gga-miR-9-3p
Gallus gallus, miRDB v6.0

Method: targets predicted by MirTarget, scored from 50 to 100; a score above 80 is most likely real

Predicted targets, score 80 to 90 (148):
- AAGAB (alpha- and gamma-adaptin binding protein)
- ABCC5 (ATP binding cassette subfamily C member 5)
- ABTB1 (ankyrin repeat and BTB domain containing 1)
- ADAMTS17 (ADAM metallopeptidase with thrombospondin type 1 motif 17)
- ADNP2 (ADNP homeobox 2)
- AKNAD1 (AKNA domain containing 1)
- AKT3 (AKT serine/threonine kinase 3)
- ANKRD1 (ankyrin repeat domain 1)
- ANKRD44 (ankyrin repeat domain 44)
- ARHGAP25 (Rho GTPase activating protein 25)
- ARL14EP (ADP ribosylation factor like GTPase 14 effector protein)
- ARL8B (ADP ribosylation factor like GTPase 8B)
- ARNTL2 (aryl hydrocarbon receptor nuclear translocator-like 2)
- ASZ1 (ankyrin repeat, SAM and basic leucine zipper domain containing 1)
- ATP9A (ATPase phospholipid transporting 9A (putative))
- ATXN1L (ataxin 1 like)
- BECN1 (beclin 1)
- BET1 (Bet1 golgi vesicular membrane trafficking protein)
- BLCAP (bladder cancer associated protein)
- BNC2 (basonuclin 2)
- BOD1L1 (biorientation of chromosomes in cell division 1 like 1)
- C5orf24 (C5orf24 homolog)
- CAT (catalase)
- CCDC173 (coiled-coil domain containing 173)
- CDK6 (cyclin dependent kinase 6)
- CLINT1 (clathrin interactor 1)
- CNTN4 (contactin 4)
- CPZ (carboxypeptidase Z)
- CSF1R (colony stimulating factor 1 receptor)
- CSRNP1 (cysteine and serine rich nuclear protein 1)
- CUX1 (cut like homeobox 1)
- CYP1B1 (cytochrome P450 family 1 subfamily B member 1)
- CYP2U1 (cytochrome P450 family 2 subfamily U member 1)
- DIS3L2 (DIS3 like 3'-5' exoribonuclease 2)
- DMD (dystrophin)
- DNAJC6 (DnaJ heat shock protein family (Hsp40) member C6)
- DPYSL3 (dihydropyrimidinase like 3)
- EDARADD (EDAR associated death domain)
- EIF5A2 (eukaryotic translation initiation factor 5A2)
- ENPEP (glutamyl aminopeptidase)
- ESCO1 (establishment of sister chromatid cohesion N-acetyltransferase 1)
- FXR1 (FMR1 autosomal homolog 1)
- GFPT1 (glutamine--fructose-6-phosphate transaminase 1)
- GLIPR2 (GLI pathogenesis related 2)
- GMFB (glia maturation factor beta)
- GNS (glucosamine (N-acetyl)-6-sulfatase)
- GOLGA5 (golgin A5)
- GPRC6A (G protein-coupled receptor class C group 6 member A)
- GREM2 (gremlin 2, DAN family BMP antagonist)
- GSPT2 (G1 to S phase transition 2)
- HACD1 (3-hydroxyacyl-CoA dehydratase 1)
- HAO2 (hydroxyacid oxidase 2)
- HAPLN1 (hyaluronan and proteoglycan link protein 1)
- HIPK3 (homeodomain interacting protein kinase 3)
- IKZF2 (IKAROS family zinc finger 2)
- INCENP (inner centromere protein)
- KCNN2 (potassium calcium-activated channel subfamily N member 2)
- KCNS2 (potassium voltage-gated channel modifier subfamily S member 2)
- KIAA1549L (KIAA1549 like)
- KLHL15 (kelch like protein 15)
- KMT5A (lysine methyltransferase 5A)
- KPNA1 (karyopherin subunit alpha 1)
- KTI12 (KTI12 chromatin associated homolog)
- LAPTM4B (lysosomal protein transmembrane 4 beta)
- LETM1 (leucine zipper and EF-hand containing transmembrane protein 1)
- LGR5 (leucine rich repeat containing G protein-coupled receptor 5)
- LMNAL (lamin A/C like)
- LOC107054332 (poly [ADP-ribose] polymerase 11-like)
- LRATD1 (LRAT domain containing 1)
- LRP1B (LDL receptor related protein 1B)
- MACO1 (macoilin 1)
- MAGI1 (membrane associated guanylate kinase, WW and PDZ domain containing 1)
- MAGI2 (membrane associated guanylate kinase, WW and PDZ domain containing 2)
- MAGT1 (magnesium transporter 1)
- MECOM (MDS1 and EVI1 complex locus)
- MEX3D (mex-3 RNA binding family member D)
- MLLT3 (MLLT3, super elongation complex subunit)
- MYH10 (myosin, heavy chain 10, non-muscle)
- MYL12A (myosin, light chain 12A, regulatory, non-sarcomeric)
- MYSM1 (Myb like, SWIRM and MPN domains 1)
- NANP (N-acetylneuraminic acid phosphatase)
- NEUROG1 (neurogenin 1)
- NEXMIF (neurite extension and migration factor)
- NFATC3 (nuclear factor of activated T-cells 3)
- NOX4 (NADPH oxidase 4)
- NPAS2 (neuronal PAS domain protein 2)
- PALM2AKAP2 (PALM2-AKAP2 fusion)
- PARP11 (poly(ADP-ribose) polymerase family member 11)
- PAXBP1 (PAX3 and PAX7 binding protein 1)
- PCDH9 (protocadherin 9)
- PDE5A (phosphodiesterase 5A)
- PELI2 (pellino E3 ubiquitin protein ligase family member 2)
- PHC1 (polyhomeotic homolog 1)
- PHF2 (PHD finger protein 2)
- PLCH1 (phospholipase C eta 1)
- PLPPR1 (phospholipid phosphatase related 1)
- PODXL (podocalyxin like)
- PRKAR1A (protein kinase cAMP-dependent type I regulatory subunit alpha)
- PTPN14 (protein tyrosine phosphatase non-receptor type 14)
- RAB14 (RAB14, member RAS oncogene family)
- RALGAPA1 (Ral GTPase activating protein catalytic alpha subunit 1)
- RAP2A (RAP2A, member of RAS oncogene family)
- RAP2C (RAP2C, member of RAS oncogene family)
- RASA1 (RAS p21 protein activator 1)
- RBFOX2 (RNA binding fox-1 homolog 2)
- RBMS3 (RNA binding motif single stranded interacting protein 3)
- RBPJ (recombination signal binding protein for immunoglobulin kappa J region)
- RC3H2 (ring finger and CCCH-type domains 2)
- RDH11 (retinol dehydrogenase 11 (all-trans/9-cis/11-cis))
- RHOU (ras homolog family member U)
- RNF4 (ring finger protein 4)
- RSU1 (Ras suppressor protein 1)
- SAR1B (secretion associated Ras related GTPase 1B)
- SAV1 (salvador family WW domain containing protein 1)
- SIK2 (salt inducible kinase 2)
- SKIDA1 (SKI/DACH domain containing 1)
- SLC16A3 (solute carrier family 16 member 3)
- SLC24A3 (solute carrier family 24 member 3)
- SLC30A4 (solute carrier family 30 member 4)
- SLC6A11 (solute carrier family 6 member 11)
- SMURF1 (SMAD specific E3 ubiquitin protein ligase 1)
- SMURF2 (SMAD specific E3 ubiquitin protein ligase 2)
- SRSF5 (serine and arginine rich splicing factor 5)
- STIM2 (stromal interaction molecule 2)
- SULT (sulfotransferase)
- TIAM1 (T-cell lymphoma invasion and metastasis 1)
- TLL2 (tolloid-like 2)
- TMEM182 (transmembrane protein 182)
- TMEM245 (transmembrane protein 245)
- TMEM38B (transmembrane protein 38B)
- TNKS2 (tankyrase 2)
- TPD52L2 (tumor protein D52 like 2)
- TPRG1L (tumor protein p63 regulated 1-like)
- TTC39A (tetratricopeptide repeat domain 39A)
- TXNRD1 (thioredoxin reductase 1)
- TXNRD2 (thioredoxin reductase 2)
- UGCG (UDP-glucose ceramide glucosyltransferase)
- USP1 (ubiquitin specific peptidase 1)
- USP14 (ubiquitin specific peptidase 14)
- USP8 (ubiquitin specific peptidase 8)
- UXS1 (UDP-glucuronate decarboxylase 1)
- VGLL4 (vestigial like family member 4)
- VSTM2A (V-set and transmembrane domain containing 2A)
- WAC (WW domain containing adaptor with coiled-coil)
- XPO4 (exportin 4)
- YPEL5 (yippee like 5)
- ZFHX4 (zinc finger homeobox 4)
- ZMYND11 (zinc finger MYND-type containing 11)

Predicted targets, score 90 to 100 (66):
- ACTL6A (actin like 6A)
- AGFG1 (ArfGAP with FG repeats 1)
- ANLN (anillin actin binding protein)
- AP3M1 (adaptor related protein complex 3 mu 1 subunit)
- ASB5 (ankyrin repeat and SOCS box containing 5)
- BEND4 (BEN domain containing 4)
- BNIP3L (BCL2 interacting protein 3 like)
- CCDC47 (coiled-coil domain containing 47)
- CCSER1 (coiled-coil serine rich protein 1)
- CD47 (CD47 molecule)
- CELF2 (CUGBP Elav-like family member 2)
- CERT1 (ceramide transporter 1)
- CMTM3 (CKLF like MARVEL transmembrane domain containing 3)
- CNOT6 (CCR4-NOT transcription complex subunit 6)
- CPSF6 (cleavage and polyadenylation specific factor 6)
- CYB5A (cytochrome b5 type A)
- DIP2B (disco interacting protein 2 homolog B)
- DLG1 (discs large MAGUK scaffold protein 1)
- ELOVL6 (ELOVL fatty acid elongase 6)
- ESYT2 (extended synaptotagmin 2)
- FIGN (fidgetin, microtubule severing factor)
- FLI1 (Fli-1 proto-oncogene, ETS transcription factor)
- FLRT2 (fibronectin leucine rich transmembrane protein 2)
- GABRA1 (gamma-aminobutyric acid type A receptor alpha1 subunit)
- GALNT9 (polypeptide N-acetylgalactosaminyltransferase 9)
- ITGB1 (integrin subunit beta 1)
- JAZF1 (JAZF zinc finger 1)
- KCNB2 (potassium voltage-gated channel subfamily B member 2)
- KRAS (KRAS proto-oncogene, GTPase)
- LIMA1 (LIM domain and actin binding 1)
- LRP4 (LDL receptor related protein 4)
- LRRTM1 (leucine rich repeat transmembrane neuronal 1)
- MBL2 (mannose binding lectin 2)
- MCU (mitochondrial calcium uniporter)
- MFF (mitochondrial fission factor)
- MRPS36 (mitochondrial ribosomal protein S36)
- NPTN (neuroplastin)
- NR4A3 (nuclear receptor subfamily 4 group A member 3)
- NRXN1 (neurexin 1)
- NXPE3 (neurexophilin and PC-esterase domain family member 3)
- ONECUT2 (one cut homeobox 2)
- PANX1 (pannexin 1)
- PLPPR4 (phospholipid phosphatase related 4)
- RAB39A (RAB39A, member RAS oncogene family)
- RCOR1 (REST corepressor 1)
- SCUBE1 (signal peptide, CUB domain and EGF like domain containing 1)
- SESN3 (sestrin 3)
- SFR1 (SWI5 dependent homologous recombination repair protein 1)
- SLC17A5 (solute carrier family 17 member 5)
- SLC6A2 (solute carrier family 6 member 2)
- SLITRK6 (SLIT and NTRK like family member 6)
- SMARCA2 (SWI/SNF related, matrix associated, actin dependent regulator of chromatin, subfamily a, member 2)
- SNX29 (sorting nexin 29)
- SPOPL (speckle type BTB/POZ protein like)
- SRP14 (signal recognition particle 14)
- SRPK2 (SRSF protein kinase 2)
- STRN (striatin)
- TBC1D15 (TBC1 domain family member 15)
- TCEA1 (transcription elongation factor A1)
- TDRD9 (tudor domain containing 9)
- TFAP2B (transcription factor AP-2 beta)
- TNPO1 (transportin 1)
- TRABD2B (TraB domain containing 2B)
- TRIB2 (tribbles pseudokinase 2)
- YIPF5 (Yip1 domain family member 5)
- ZFHX3 (zinc finger homeobox 3)

Transcript models since retired from RefSeq, score 80 or more (83):
- XM_001234280
- XM_003642478
- XM_004935188
- XM_004936388
- XM_004938382
- XM_004939917
- XM_004940143
- XM_004941236
- XM_004941237
- XM_004941238
- XM_004941239
- XM_004944560
- XM_004945079
- XM_004945962
- XM_004949690
- XM_015272552
- XM_015275924
- XM_015275925
- XM_015276923
- XM_015277334
- XM_015277684
- XM_015277901
- XM_015278017
- XM_015278020
- XM_015278173
- XM_015278174
- XM_015278175
- XM_015278176
- XM_015278177
- XM_015278178
- XM_015278179
- XM_015280040
- XM_015280203
- XM_015280597
- XM_015280834
- XM_015281260
- XM_015281867
- XM_015282080
- XM_015282663
- XM_015283954
- XM_015283984
- XM_015284730
- XM_015285284
- XM_015285285
- XM_015287545
- XM_015287953
- XM_015287962
- XM_015287979
- XM_015288009
- XM_015288046
- XM_015288060
- XM_015288062
- XM_015288065
- XM_015288075
- XM_015288085
- XM_015288813
- XM_015288982
- XM_015289873
- XM_015291024
- XM_015292018
- XM_015292021
- XM_015292238
- XM_015292547
- XM_015292700
- XM_015293177
- XM_015293181
- XM_015293435
- XM_015293637
- XM_015294033
- XM_015294390
- XM_015295632
- XM_015295634
- XM_015295638
- XM_015295639
- XM_015296316
- XM_015296519
- XM_015297239
- XM_015299657
- XM_015300792
- XM_416699
- XM_416948
- XM_420631
- XM_424482
